microRNA set: synaptic receptor adaptor activity (GO:0030160)
Species: Mus musculus
Database: miEAA, GO Annotations indirect mature

microRNAs (17):
mmu-miR-298-5p, mmu-miR-30e-5p, mmu-miR-466l-3p, mmu-miR-3071-5p, mmu-miR-3087-3p, mmu-miR-3110-5p, mmu-miR-709, mmu-miR-758-3p, mmu-miR-297a-5p, mmu-miR-292a-5p, mmu-miR-451a, mmu-miR-3074-2-3p, mmu-miR-9-5p, mmu-miR-466q, mmu-miR-19b-3p, mmu-miR-290a-5p, mmu-miR-5125
